# regulation of intracellular signal transduction

Organism: Homo sapiens
Source: Harmonizome dataset GO Biological Process Annotations 2023
Set type: biological process
Association: gene-biological process associations from curated gene annotations
Measurement: association by literature curation

Any process that modulates the frequency, rate or extent of intracellular signal transduction. (Gene Ontology, GO_1902531)

Genes (298):
ABR AGER AKAP12 AKAP13 AKAP5 AKAP6 AKAP7 AKT1 ANKRD54 ARAF ARAP1 ARHGAP1 ARHGAP11A ARHGAP11B ARHGAP15 ARHGAP18 ARHGAP19 ARHGAP20 ARHGAP21 ARHGAP22 ARHGAP23 ARHGAP26 ARHGAP27 ARHGAP28 ARHGAP29
ARHGAP30 ARHGAP31 ARHGAP32 ARHGAP35 ARHGAP39 ARHGAP4 ARHGAP40 ARHGAP44 ARHGAP45 ARHGAP5 ARHGAP6 ARHGAP8 ARHGAP9 ARHGEF1 ARHGEF10 ARHGEF10L ARHGEF11 ARHGEF12 ARHGEF15 ARHGEF17 ARHGEF19 ARHGEF2 ARHGEF25 ARHGEF28 ARHGEF3
ARHGEF4 ARHGEF40 ARHGEF5 ARHGEF9 ATM ATP6AP2 AURKA AURKB BCL3 BCR BOP1 BST1 CALM2 CAPN3 CARD8 CD24 CEACAM1 CHEK1 CHEK2 CHN1 CHN2 CLEC6A CLEC7A CMKLR1 CPNE1
CRK CRNN CSF1R CYLD DAB2IP DAPK2 DEFA6 DIPK2A DLG1 DNMBP DOCK2 DOCK3 DOCK8 DYNLL1 DYRK2 ECT2 EGFR EP300 EZR F2RL1 FAM13A FAM13B FBXL2 FBXO9 FGD1
FGD3 FGD4 FGD5 FGF1 FLCN FLT4 FSHR GATA4 GBA1 GBP1 GBP7 GDF5 GMIP GNA12 GNA13 GNAI1 GPAT3 GPR143 GRAP GRAP2 GRB2 GRM2 HIPK2 HSPB1 IL1B
ITFG2 ITGAV ITSN1 JPT2 KALRN KAT6A KDR KMT5A LBH LIME1 LRRK2 LYN MAP2K6 MAP4K4 MAPKAPK5 MAPT MCF2 MCF2L MINK1 MLF1 MOB3B MRAP MTOR MYO9A MYO9B
MYOC NEK8 NF2 NFKBIA NGEF NLGN1 NLRP12 NOP2 NOP53 NTRK1 NTRK2 NTRK3 NUAK1 NUAK2 OBSCN OPTN OVOL2 PAK1 PAK1IP1 PAK2 PAK3 PAK4 PAK6 PDE2A PDPK1
PEX5L PHLPP1 PIDD1 PIP4P1 PIP5K1A PIP5K1B PIP5K1C PJA2 PKHD1 PLCG2 PLEKHG1 PLEKHG3 PLEKHG4 PLEKHG4B PLEKHG6 PLK3 PPP1R16B PRDM11 PREX1 PREX2 PRKD2 PRMT5 PTEN PTPMT1 PTPN13
PTPN22 PYCARD RACGAP1 RALBP1 RAPGEF3 RASD2 RASGRF2 RASSF2 RCAN3 RELA REN RFFL RGN RHOD RHOF RHOU RICTOR RIT2 RNF34 RNF41 ROS1 RPF2 RPL11 RPL5 RRAGB
RRAGC RRAS RRS1 SACK1D SETD9 SEZ6 SEZ6L SEZ6L2 SGK1 SGMS1 SH3BP1 SLA SLC6A2 SMYD2 SPATA13 SPHK2 SPRED1 SQSTM1 SRGAP3 STARD13 STK11 STK3 STK4 STYXL1 SUMO4
SWAP70 SYDE2 TAF1 TAGAP TAOK3 TBCK TEK TELO2 TGFB1 TIAM1 TIAM2 TMBIM4 TMEM127 TMSB4X TNF TNFRSF25 TNFSF11 TNIK TP53RK TRAF1 TRAF3 TRAF4 TRAF5 TRAF6 TREM2
TRIM6 TRIO TTI1 UBE2N UBE2V1 UFL1 ULK4 URB2 USP2 USP7 VAV1 VAV2 VAV3 VEGFA VRK2 VWF WDR54 WNT5A WWC1 WWC2 WWC3 WWTR1 ZFAND6

Link: http://amigo.geneontology.org/amigo/term/GO_1902531
